Pentazocine Action Pathway
Rattus norvegicus, SMPDB, Enrichment Map gene sets

Identifier: SMP0000686
Note: members projected from human orthologs

Genes (27):
Adra1a, Atp1a1, Atp1a2, Atp1a3, Atp1a4, Atp1b1, Atp1b2, Atp1b3, Cacna1a, Cacna2d2, Cacnb1, Chrna4, Chrnb2, Drd1, Fxyd2, Grin1, Grin2a, Htr1a, Kcnd2, Oprm1, Pcsk2, Pomc, Scn10a, Scn1b, Slc6a2,
Slc6a3, Slc6a4
